Organism: Mus musculus
Source: Gene Ontology annotations
Aspect: biological process
Evidence codes: IMP mutant phenotype

Genes annotated directly (2):
- Slc7a2 (solute carrier family 7 (cationic amino acid transporter, y+ system), member 2): acts upstream of or within, IMP PMID:11278602; IMP PMID:17003120
- Tlr4 (toll-like receptor 4): acts upstream of or within, IMP PMID:10623794

GO term: nitric oxide production involved in inflammatory response
The synthesis or release of nitric oxide following a stimulus as part of an inflammatory response, resulting in an increase in its intracellular or extracellular levels.
Identifier: GO:0002537
Synonyms: production of nitric oxide involved in inflammatory response
Parent terms: is a production of molecular mediator involved in inflammatory response
